Gene set: regulation of axon guidance (GO:1902667)
Species: Caenorhabditis elegans
Database: WormEnrichr library GO Biological Process GeneRIF Predicted zscore
Set type: genes predicted for the term from their co-expression with genes already linked to it

Genes (200):
aat-3, aex-3, afd-1, agr-1, ajm-1, alg-1, apa-2, apl-1, arrd-4, atf-2, atgp-1, attf-4, B0198.3, bam-2, bug-1, C02B10.3, C06B8.7, C11E4.6, C14A11.2, C16H3.3, C29H12.6, C35E7.4, cam-1, cbp-1, cdh-1,
cdh-3, cdh-4, cdh-9, ced-11, ceh-20, ceh-6, cfi-1, chd-3, chd-7, che-3, chts-1, clec-78, cls-3, cnt-2, coh-1, crb-1, cutl-28, D2005.6, daf-19, daf-3, ddr-1, ddr-2, dep-1, dex-1, dgn-1,
din-1, dip-2, dlg-1, dpy-21, dpy-22, dpy-27, dsh-1, dys-1, ebax-1, efn-4, egl-19, egl-27, egl-30, egl-46, elks-1, ephx-1, exc-7, F07C6.4, F10G8.8, F11D5.1, F14B4.1, F25F8.1, F26F12.3, F33G12.6, F38B6.6,
F46H5.4, F47G4.4, F52G3.1, F53B3.5, F54C8.6, F54E4.3, F57A8.1, fln-2, fmi-1, fmil-1, frm-5.1, gap-2, gei-4, gei-8, gogo-1, grdn-1, hbl-1, hlb-1, hmr-1, hst-3.2, ifa-3, igcm-1, igcm-3, jac-1, jmjd-3.1,
jph-1, K09F5.6, kal-1, klc-2, kpc-1, lad-2, ldb-1, let-526, lgl-1, lin-17, lin-59, lit-1, lrch-1, lrk-1, lron-11, lrp-2, mab-20, madd-2, magi-1, max-1, mig-10, mig-15, mig-38, miz-1, myrf-2,
nab-1, ncam-1, ncx-3, nlr-1, nsy-1, osg-1, pac-1, pha-4, plx-2, ptp-1, ptp-3, ptrg-1, ptrn-1, R03H10.2, R09E10.5, rga-2, rga-9, rig-1, rig-3, rpm-1, rrc-1, rsf-1, sad-1, sax-3, scd-1,
sdn-1, set-16, set-19, shn-1, slo-1, sma-1, sma-9, spc-1, sup-12, sup-26, sup-37, syd-1, syd-2, syd-9, syg-1, syg-2, T28D6.4, tag-278, ten-1, tln-1, toca-1, toe-4, tol-1, tsp-17, ttbk-7,
ttx-1, ttyh-1, unc-33, unc-44, unc-5, unc-53, unc-6, unc-70, unc-73, unc-83, vab-3, W01C8.5, W03G11.4, W06H8.6, wdfy-3, Y39G10AR.11, Y43F8C.3, Y64G10A.7, Y67D8C.9, Y75B8A.6, zag-1, zfh-2, zfp-1, ZK287.1, zoo-1
